Organism: Caenorhabditis elegans
Source: WormEnrichr library GO Biological Process AutoRIF
Set type: genes linked to the term through PubMed papers that mention both

Genes (58):
pek-1, rpm-1, rpn-10, lmp-2, lig-4, fem-2, pdr-1, ubq-1, daf-2, egl-9, mev-1, cul-4, lin-14, epi-1, lin-12, skn-1, gsk-3, tra-2, daf-16, vhl-1, mec-2, unc-13, lin-23, zyg-1, xbp-1,
her-1, fem-1, mdt-15, egl-1, fem-3, mbk-2, spr-5, cdc-48.1, tra-1, gst-4, jamp-1, hsp-4, ced-3, dkf-2, sel-12, sel-10, vab-1, ubxn-5, rfp-1, gst-7, ddb-1, cdc-48.2, sfa-1, ced-9, moag-4,
lin-28, disl-2, sir-2.1, ufd-2, hif-1, rnf-1, daf-12, wdr-23

Gene list: proteasomal protein catabolic process (GO:0010498)
